rhombomere lateral wall
Mus musculus, Alliance of Genome Resources curated wild-type expression

Identifier: EMAPA:32819
Parent terms: part of rhombomere
Child terms with annotated genes: rhombomere 1 lateral wall (4); rhombomere 2 lateral wall (6); rhombomere 3 lateral wall (3); rhombomere 4 lateral wall (12); rhombomere 5 lateral wall (2); rhombomere 6 lateral wall (2); rhombomere 7 lateral wall (6); rhombomere marginal layer (1); rhombomere ventricular layer (9); rhombomere mantle layer (6)
Aspect: anatomical structure

Genes expressed here (2):
- Cntn2 (contactin 2): (TS17, RNA in situ) PMID:14516669
- Ebf1 (early B cell factor 1): (TS16, RNA in situ) PMID:9389446

Further genes annotated to more specific terms (24):
- Celsr2 (cadherin, EGF LAG seven-pass G-type receptor 2)
- Crabp1 (cellular retinoic acid binding protein I)
- Ctnna1 (catenin alpha 1)
- Cyp26b1 (cytochrome P450, family 26, subfamily b, polypeptide 1)
- Ephb2 (Eph receptor B2)
- Fhod3 (formin homology 2 domain containing 3)
- Hoxb1 (homeobox B1)
- Isl1 (ISL1 transcription factor, LIM/homeodomain)
- Lmo1 (LIM domain only 1)
- Lmx1b (LIM homeobox transcription factor 1 beta)
- Lrrc4b (leucine rich repeat containing 4B)
- Mab21l1 (mab-21-like 1)
- Msx3 (msh homeobox 3)
- Myh10 (myosin, heavy polypeptide 10, non-muscle)
- Ncam1 (neural cell adhesion molecule 1)
- Nkx1-2 (NK1 homeobox 2)
- Nkx6-1 (NK6 homeobox 1)
- Nnat (neuronatin)
- Phox2a (paired-like homeobox 2a)
- Phox2b (paired-like homeobox 2b)
- Sp5 (trans-acting transcription factor 5)
- Tbx20 (T-box 20)
- Tjp1 (tight junction protein 1)
- Tlx3 (T cell leukemia, homeobox 3)
